microRNA set: SLC43A3
Species: Homo sapiens
Database: miEAA, miRTarBase mature

microRNAs (60):
- hsa-miR-124-3p
- hsa-miR-619-5p
- hsa-miR-548c-5p
- hsa-miR-365b-3p
- hsa-miR-548d-5p
- hsa-miR-6885-3p
- hsa-miR-548ak
- hsa-miR-19a-5p
- hsa-miR-548ar-5p
- hsa-miR-1248
- hsa-miR-365a-3p
- hsa-miR-19b-2-5p
- hsa-miR-548i
- hsa-miR-6793-3p
- hsa-miR-548b-5p
- hsa-miR-186-3p
- hsa-miR-548o-5p
- hsa-miR-559
- hsa-miR-215-3p
- hsa-miR-548bb-5p
- hsa-miR-4455
- hsa-miR-188-5p
- hsa-miR-3973
- hsa-miR-548y
- hsa-miR-5010-3p
- hsa-miR-4635
- hsa-miR-5589-5p
- hsa-miR-548as-5p
- hsa-miR-548au-5p
- hsa-miR-6506-5p
- hsa-miR-574-5p
- hsa-miR-6818-5p
- hsa-miR-6729-3p
- hsa-miR-6773-3p
- hsa-miR-3688-5p
- hsa-miR-548am-5p
- hsa-miR-548a-5p
- hsa-miR-548ab
- hsa-miR-548j-5p
- hsa-miR-548ad-5p
- hsa-miR-5088-3p
- hsa-miR-548ay-5p
- hsa-miR-548ap-5p
- hsa-miR-6867-5p
- hsa-miR-2052
- hsa-miR-548ae-5p
- hsa-miR-5191
- hsa-miR-526b-5p
- hsa-miR-548w
- hsa-miR-6083
- hsa-miR-147a
- hsa-miR-4662a-3p
- hsa-miR-548h-5p
- hsa-miR-4731-5p
- hsa-miR-5692a
- hsa-miR-548aq-5p
- hsa-miR-570-3p
- hsa-miR-19b-1-5p
- hsa-miR-6866-3p
- hsa-miR-2113
